GO term: positive regulation of heterochromatin formation
Species: Drosophila melanogaster
Database: Gene Ontology annotations
Description: Any process that activates or increases the frequency, rate or extent of heterochromatin formation.
Identifier: GO:0031453
Synonyms: positive regulation of heterochromatin assembly; up regulation of heterochromatin formation; up-regulation of heterochromatin formation; upregulation of heterochromatin formation
Parent terms: is a regulation of heterochromatin formation; is a positive regulation of cellular component biogenesis; is a positive regulation of heterochromatin organization
Regulates: positively regulates heterochromatin formation
Child terms with annotated genes: positive regulation of pericentric heterochromatin formation (1)
Aspect: biological process
Evidence codes: IGI genetic interaction; IMP mutant phenotype

Genes annotated directly (11):
- Bap60 (Brahma associated protein 60kD): involved in, IMP PMID:16083904
- bur (burgundy): involved in, IMP PMID:15749019
- hop (hopscotch): involved in, IMP PMID:25177369
- mle (maleless): involved in, IGI with Su(var)3-7 PMID:18451980
- mute (muscle wasted): involved in, IMP (part of positive regulation of muscle cell differentiation) PMID:20647374; IGI with wge (part of transposable element silencing by heterochromatin formation) PMID:27145109
- pgc (polar granule component): involved in, IGI with bam PMID:29198563
- Stat92E (Signal-transducer and activator of transcription protein at 92E): involved in, IMP PMID:25177369
- Su(var)3-7 (Suppressor of variegation 3-7): involved in, IGI with mle PMID:18451980
- Ulp1 (Ulp1): involved in, IMP PMID:21278366
- Usp7 (Ubiquitin-specific protease 7): involved in, IGI with Pc PMID:15749019
- wge (winged eye): involved in, IMP (part of transposable element silencing by heterochromatin formation) PMID:27145109
